# granulocyte macrophage colony-stimulating factor receptor complex (GO:0030526)

Organism: Homo sapiens
Source: miEAA, GO Annotations indirect mature

microRNAs (14):
hsa-miR-101-3p, hsa-miR-125a-5p, hsa-miR-125b-5p, hsa-miR-135a-5p, hsa-miR-16-5p, hsa-miR-195-5p, hsa-miR-204-5p, hsa-miR-216a-5p, hsa-miR-335-5p, hsa-miR-375-3p, hsa-miR-548as-3p, hsa-miR-568, hsa-miR-5692a, hsa-miR-8485
